Relations of Homo sapiens TSPAN12 in MSigDB transcription factor motif sets, through Pathway Commons

TSPAN12 has its expression controlled by ESRRA; GATA1; GATA6; LEF1.